Organism: Homo sapiens
Source: miEAA, miRTarBase mature

microRNAs (57):
- hsa-miR-1178-3p
- hsa-miR-1247-3p
- hsa-miR-1306-3p
- hsa-miR-130b-5p
- hsa-miR-1827
- hsa-miR-1910-3p
- hsa-miR-197-3p
- hsa-miR-219a-1-3p
- hsa-miR-2355-5p
- hsa-miR-2467-3p
- hsa-miR-30a-3p
- hsa-miR-30d-3p
- hsa-miR-30e-3p
- hsa-miR-31-3p
- hsa-miR-3145-5p
- hsa-miR-3174
- hsa-miR-3198
- hsa-miR-3202
- hsa-miR-335-3p
- hsa-miR-3612
- hsa-miR-3622a-3p
- hsa-miR-3622b-3p
- hsa-miR-3667-3p
- hsa-miR-370-5p
- hsa-miR-3714
- hsa-miR-377-5p
- hsa-miR-4257
- hsa-miR-4309
- hsa-miR-4533
- hsa-miR-455-3p
- hsa-miR-4716-5p
- hsa-miR-4743-5p
- hsa-miR-4753-3p
- hsa-miR-508-5p
- hsa-miR-544b
- hsa-miR-548as-3p
- hsa-miR-5581-3p
- hsa-miR-571
- hsa-miR-605-3p
- hsa-miR-6079
- hsa-miR-6086
- hsa-miR-6499-3p
- hsa-miR-650
- hsa-miR-6511a-3p
- hsa-miR-6511a-5p
- hsa-miR-6511b-3p
- hsa-miR-6516-5p
- hsa-miR-6734-3p
- hsa-miR-6761-5p
- hsa-miR-6765-3p
- hsa-miR-6817-3p
- hsa-miR-6849-3p
- hsa-miR-6868-3p
- hsa-miR-6873-3p
- hsa-miR-7110-3p
- hsa-miR-7162-3p
- hsa-miR-941

microRNA set: HSPA6
